# hsa-miR-3173-5p

Organism: Homo sapiens
Source: Harmonizome dataset TargetScan Predicted Nonconserved microRNA Targets
Set type: microRNA
Association: target gene-microRNA associations predicted using nonconserved miRNA seed sequences
Measurement: association by computational motif search

Genes (533):
CIAPIN1, COX6C, PEAK1, ELAPOR2, LINC02860, POP1, LOC100506422, LHFPL6, BAALC, PTCHD4, CEP89, INSYN2B, ZNF593, ZNF239, TBCEL, RPAIN, STARD9, AFF3, CARNS1, ALS2CL, RBM20, C3orf18, C1D, AGFG1, PNPLA3,
TRAPPC3L, MRGPRX2, KIRREL3, MMP28, ZNF398, KIF19, PRSS21, ADAMTS14, CDCP1, MPHOSPH6, TXNDC16, NAA11, PAX3, SUPT7L, CFAP69, GINS3, MLXIPL, ATP2B3, STARD8, BTN3A3, SYNGR1, ESS2, CBX2, GNG7, ADCYAP1R1,
SPATA2, XKR4, RPS24, ADIG, ADH5, GPR132, SYNE3, SKP1, RIC1, POU4F1, VIT, PECAM1, SIDT1, CASZ1, BCL2L13, SYS1, CHGA, RNF141, SLC34A1, C19orf48P, SYNRG, CNP, FGF3, CHRNG, POLR1D,
C1QL3, HEPN1, TP53TG3, LILRB1, GSDMD, SLC37A4, YEATS2, ZNF37A, YPEL4, CCDC149, PLAU, KLHL22, CEP126, RALGPS1, SH3BP5L, TXNRD1, EPHA10, SH3BGRL2, HR, VMA22, GFER, VWCE, CCKBR, KATNIP, VASH1,
RNF207, BLTP2, CYP24A1, COL4A1, USP39, DOCK8, SLC34A2, TP53TG3C, MYBPC3, TP53TG3B, C1orf174, ANHX, SLC22A7, UFC1, ITPKA, MYOZ3, TRMT10B, GAB4, COL18A1, CD84, FAAP100, SCLY, FAM234B, KLF15, MRPL49,
BTN3A1, CCDC57, RSPO1, SEC31B, ARHGAP23, MAFG, ZNF517, SGSM2, CCDC142, KIF16B, KIF5C, PROK1, ATP8A2, SLC29A2, SCAMP5, SLC26A6, RIPPLY1, PPARD, CD59, S100A13, CIMIP1, CCDC180, SSRP1, ESYT3, GPC2,
HES6, ACP5, SLC48A1, SLC31A2, ANKRD40, ZNF41, BSN, NCK2, HEYL, APEH, ERVFRD-1, DHRS13, CYP2F1, PAK6, MCCD1, RETSAT, ANXA13, ADD2, CHST10, NKAIN4, DCTPP1, LPAR5, ADAMTS15, MAGIX, AIFM2,
PHC2, LEMD2, MYO1C, CYSLTR2, SLC6A3, BRD2, HIF1AN, PHLDA1, PRSS46P, PDSS2, ETV7, ZNF575, TNK1, SREBF2, CIMAP1A, SPEM2, RNPEP, LRRC10B, TACO1, TTC38, KCNQ4, MSRB3, STEAP1B, NEMP1, STMN1,
NPEPL1, ARHGDIA, CTIF, ABLIM2, MICAL3, ZNF831, TAOK2, IRX6, KNOP1, MBNL3, NEU4, SLC45A2, NISCH, CCDC3, BAIAP2, KIF6, CHLSN, MRPS18A, FAM222A, SGSM1, SEPHS1, DENND3, CDPF1, ASL, MXD3,
EMILIN2, EXOC7, PSMD8, FUT5, ARHGEF15, KRT77, SFXN3, TNFRSF4, TNFRSF8, RACGAP1, MICOS10, ZNF451, ADAMTS2, BRPF3, SLFN13, DCLK2, C2CD4A, TEX19, PRELID3B, STRA6, TRIM25, UBAC2, MAPK12, AMFR, ZHX1-C8orf76,
ZC3H6, UBE2G2, SYT13, FAM131C, DDTL, CST7, LMTK1, POLR3G, MAP6D1, TM2D3, PDPR, IFITM10, RRAGD, MRTFA, ALDH3A2, IRF5, SLC7A6, NACC1, LINC03040, MMP2, ATF5, NT5C3B, EFNA5, TESMIN, HMGCS1,
SLC25A42, GATA5, ZNF346, GBP5, CYTH1, HUS1B, CCDC85B, SNAP23, LSM7, TIRAP, HRCT1, RASA3, RIC8B, SLC16A3, MYH9, KCNE1, ADRA2C, LEMD3, TMEM237, SOX4, UNG, PRR12, CAV3, SERTAD2, HSF1,
JPT2, UBOX5, TMEM121B, SPAG7, PADI2, DCAF15, DEPP1, PTPRS, BTN3A2, TSKU, CASKIN1, ANGEL1, TMEM252, DEFB132, MAVS, AP5Z1, TTL, STX16, ARMC6, ABLIM3, KCNQ1, LRRC20, RALA, BICRAL, AP3D1,
CDC42EP2, AANAT, POLM, TP53INP2, STAT3, MTRNR2L4, WSB2, PXDC1, DNAJA3, MYO1B, MR1, TCAIM, NDUFA11, TLL2, SEPTIN9, LRRFIP2, CAMKV, CANX, RARA, CD276, NEURL1, CDHR3, HJV, MBD1, CEP170B,
DLC1, PNMA8B, ACSL4, LIPA, PRMT5, BAZ1B, PHKG2, DGKQ, UBR7, TMEM203, ADAM8, PTGIR, PALM, NRN1L, MAB21L4, PTPN3, TSHZ2, TRPM3, ADRA1A, ZNF473, CACNA1I, MMACHC, ADAM22, TTC23, ADAM19,
SAMD4B, C6orf132, ETV1, NDUFC2, TLR4, MIER2, PGM5, VAT1, ZFP64, UFSP1, PIN1, ZBED1, DNAJB2, NSG2, WIPF2, WDHD1, CHST13, NTN1, ATRN, ALG2, SOHLH1, TEX22, YPEL2, TRAPPC6B, TMEM47,
ASB6, PRR18, PWWP2A, MAP3K14, EDA2R, FAM107A, LSM10, SLC11A1, ZNF440, POU5F1B, NF2, KHNYN, ZBTB39, FOXJ1, HIPK4, STC2, EIF2B2, VENTX, KANSL1, NECAP1, FOXL2NB, SMARCB1, PRDX6, C16orf54, CRY2,
TMEM63C, ASPH, FAM120A2P, MUC6, MUC20, KCNK2, SCNN1A, NUDT16, ZNF132, BTN2A2, NOX4, CYP1A2, FBXO25, CHST6, CLMN, ADGRL1, GLTP, SOD2, TMED5, ADPRH, C11orf21, IRAG1, LIMD2, KIF1A, UQCRQ,
PLXNA4, CHRNA10, FSTL3, NPEPPS, ZFYVE27, MPP2, CAB39L, WHAMM, BNIPL, EBI3, CAMTA1, TMEM201, FCRL5, GIN1, C10orf105, DCAF16, PHF7, SUPT5H, GTF2IRD2, ST7L, TCN2, PTOV1, UBALD2, KLK15, IL11,
ZNF607, ZNF195, CTC1, KDR, MKRN3, STARD3, ATP2C1, IBA57, RAB38, GTF2IRD2B, DNAJB13, DFFA, TSPO2, PPP2R1B, PADI1, CDK8, VPS16, FOSB, PRKRIP1, ESYT1, DDN, BTBD9, METTL15, ZNF397, SNTB1,
MCM4, C1orf226, GFAP, GDI2, KRT31, PLEKHO2, FOXS1, TMEM97, CFAP126, PTPRB, TXNRD3, CCDC88C, NUAK2, SHC4, DKK3, NLRP9, GAB2, MIMS2, TOB2, PLEKHM1, UVRAG, ZER1, CSGALNACT1, MLH3, TRIM32,
KAZN, HPCAL4, ACVRL1, TAFAZZIN, NPPA, ATRX, ARFGAP2, PIWIL3

Link: http://www.targetscan.org/cgi-bin/targetscan/vert_70/targetscan.cgi?mirg=hsa-miR-3173-5p
